mediator complex binding
Mus musculus, Gene Ontology annotations

Binding to a mediator complex. The mediator complex is a protein complex that interacts with the carboxy-terminal domain of the largest subunit of RNA polymerase II and plays an active role in transducing the signal from a transcription factor to the transcriptional machinery. The Saccharomyces complex contains several identifiable subcomplexes: a head domain comprising Srb2, -4, and -5, Med6, -8, and -11, and Rox3 proteins; a middle domain comprising Med1, -4, and -7, Nut1 and -2, Cse2, Rgr1, Soh1, and Srb7 proteins; a tail consisting of Gal11p, Med2p, Pgd1p, and Sin4p; and a regulatory subcomplex comprising Ssn2, -3, and -8, and Srb8 proteins. Metazoan mediator complexes have similar modular structures and include homologs of yeast Srb and Med proteins.

Identifier: GO:0036033
Parent terms: is a protein-containing complex binding
Aspect: molecular function
Evidence codes: IDA direct assay; IEA electronic annotation; IPI physical interaction; ISO sequence orthology

Genes annotated directly (5):
- Elk1 (ETS transcription factor ELK1): enables, IPI with Med16, Med23, UniProtKB:Q9VSF2 PMID:7738173
- Gli3 (GLI-Kruppel family member GLI3): enables, IEA; ISO
- Nipbl (NIPBL cohesin loading factor): enables, IDA (occurs in embryonic stem cell) PMID:20720539
- Smc1a (structural maintenance of chromosomes 1A): enables, IDA (occurs in embryonic stem cell) PMID:20720539
- Smc3 (structural maintenance of chromosomes 3): enables, IDA PMID:20720539
